Relations of Homo sapiens TOP3A in MSigDB transcription factor motif sets, through Pathway Commons

TOP3A has its expression controlled by MAX; MYC; SREBF1; YY1.